Organism: Drosophila melanogaster
Source: FlyBase gene groups

Members (13):
- Gnmt (Glycine N-methyltransferase)
- Ts (Thymidylate synthase)
- Coq3 (Coenzyme Q3)
- CG8067 (uncharacterized protein)
- CG33964 (uncharacterized protein)
- CG11596 (uncharacterized protein)
- CG13126 (uncharacterized protein)
- CG18661 (uncharacterized protein)
- CG2906 (uncharacterized protein)
- jhamt (juvenile hormone acid methyltransferase)
- Bhmt (Betaine-homocysteine S-methyltransferase)
- Coq5 (Coenzyme Q5)
- CG10621 (uncharacterized protein)

Gene group: Unclassified methyltransferases (METH-U)
Identifier: FBgg0001147
Parent terms: subgroup of Methyltransferases (METH)
